Organism: Canis lupus familiaris
Source: Gene Ontology annotations
Aspect: molecular function
Evidence codes: IEA electronic annotation

Genes annotated directly (1):
- IP6K2: enables, IEA

GO term: inositol hexakisphosphate 5-kinase activity
Catalysis of the reaction: 1D-myo-inositol hexakisphosphate + ATP = 5-diphospho-1D-myo-inositol 1,2,3,4,6-pentakisphosphate + ADP.
Identifier: GO:0000832
Synonyms: ATP:1D-myo-inositol-hexakisphosphate 5-phosphotransferase activity
Parent terms: is a inositol hexakisphosphate kinase activity
